Organism: Bos taurus
Source: Gene Ontology annotations
Aspect: biological process
Evidence codes: IBA biological aspect of ancestor; IEA electronic annotation; ISS sequence or structural similarity

Genes annotated directly (4):
- RAPGEF2 (Rap guanine nucleotide exchange factor 2): involved in, ISS
- MEF2C (myocyte enhancer factor 2C): involved in, ISS
- ITGAV (integrin subunit alpha V): involved in, ISS
- BMPR2 (bone morphogenetic protein receptor type 2): involved in, IBA

Genes annotated directly: involved in, IEA (5):
ANGPT1 COL1A1 FOXF1 PDGFRB STRA6

Further genes annotated to more specific terms (159):
GDF2, AMOTL2, LEP, ANGPT2, CLEC14A, ITGB8, MYH9, LRP2, ITGA5, LRP5, LDLR, NRXN1, EPHA2, KDR, GPR15, THY1, NOTCH1, LOXL2, TGFBR2, ENG, LEPR, NAXE, ADGRG1, LYL1, HEY1,
EIF2AK3, ACTA2, MED1, SMAD7, RECK, PANK2, FOXH1, TGFB1, E2F8, AMOTL1, LOX, ROBO2, HES1, EFNB2, S1PR1, GATA6, SEMA3C, ACKR3, NRP1, EGR1, EDNRA, TMEM201, CD34, CCM2L, SRF,
NOTCH2, A0A3Q1ME67, SERPINF2, AGGF1, TBX20, GLMN, SCN11A, EHD4, IGFBP7, NOG, VEGFA, SAT1, MMRN2, PROX1, CALCRL, PDCL3, BMP4, OSR1, PTPRB, YWHAZ, RAMP2, APLN, LAMA1, AMOT, EGR2,
TEK, C1GALT1, CCM2, JMJD6, PKNOX1, OTULIN, NRCAM, HOXA3, SIRT1, SPRED1, COL18A1, EPHB1, GPLD1, THBS1, EMCN, NKX3-1, LOC512869, PLXND1, NRARP, MCAM, PDGFA, DDIT3, SOX17, RASIP1, EPHB2,
HAS2, FGF2, HOXA7, GNAI2, BLOC1S6, NGFR, HOXB13, EDN1, GREM1, PROK2, MESP1, ITGB1BP1, PKD1, TMED2, SYK, CD93, TBX2, PECAM1, GATA2, CDH5, MYLK, SEMA3E, RASA1, CHRD, MEIS3,
SCG2, RSPO3, PTK2B, DLL1, NRP2, MIA3, BCAM, ANG, PIK3R3, JAG1, EDN2, CUL7, E2F7, NPPC, PRCP, ADIPOR2, XBP1, SLC31A1, TCF21, HPSE, GJA1, NDNF, CYP1B1, ACVRL1, PGF,
HPGD, AKT1, GJA5, NRXN3, HOXA1, NUCLEOLIN, VEGFB, MEIS1, EFEMP2

GO term: blood vessel development
The process whose specific outcome is the progression of a blood vessel over time, from its formation to the mature structure. The blood vessel is the vasculature carrying blood.
Identifier: GO:0001568
Parent terms: is a animal gross anatomical part developmental process; part of vasculature development
Child terms with annotated genes: blood vessel maturation (4); blood vessel morphogenesis (148); placenta blood vessel development (3); blood vessel endothelial cell differentiation (2); artery development (30); venous blood vessel development (9); coronary vasculature development (9); glomerulus vasculature development (13)
